Organism: Homo sapiens
Source: Enrichr library Virus-Host PPI P-HIPSTer 2020
Set type: human proteins that interact, or are predicted to interact, with a virus or viral protein
Resource: http://phipster.org/

Genes (30):
- AFG2B (AAA ATPase AFG2B)
- ATAD1 (ATPase family AAA domain containing 1)
- ATAD2 (ATPase family AAA domain containing 2)
- ATM (ATM serine/threonine kinase)
- BRCA1 (BRCA1 DNA repair associated)
- FIGNL1 (fidgetin like 1)
- GRB2 (growth factor receptor bound protein 2)
- PAICS (phosphoribosylaminoimidazole carboxylase and phosphoribosylaminoimidazolesuccinocarboxamide synthase)
- PSMC1 (proteasome 26S subunit, ATPase 1)
- PSMC2 (proteasome 26S subunit, ATPase 2)
- PSMC3 (proteasome 26S subunit, ATPase 3)
- PSMC4 (proteasome 26S subunit, ATPase 4)
- PSMC6 (proteasome 26S subunit, ATPase 6)
- SFN (stratifin)
- SPG7 (SPG7 matrix AAA peptidase subunit, paraplegin)
- SRC (SRC proto-oncogene, non-receptor tyrosine kinase)
- STAT1 (signal transducer and activator of transcription 1)
- STAT3 (signal transducer and activator of transcription 3)
- TAP2 (transporter 2, ATP binding cassette subfamily B member)
- TERF1 (telomeric repeat binding factor 1)
- TERF2 (telomeric repeat binding factor 2)
- TK1 (thymidine kinase 1)
- VCP (valosin containing protein)
- YME1L1 (YME1 like 1 ATPase)
- YWHAB (tyrosine 3-monooxygenase/tryptophan 5-monooxygenase activation protein beta)
- YWHAE (tyrosine 3-monooxygenase/tryptophan 5-monooxygenase activation protein epsilon)
- YWHAG (tyrosine 3-monooxygenase/tryptophan 5-monooxygenase activation protein gamma)
- YWHAH (tyrosine 3-monooxygenase/tryptophan 5-monooxygenase activation protein eta)
- YWHAQ (tyrosine 3-monooxygenase/tryptophan 5-monooxygenase activation protein theta)
- YWHAZ (tyrosine 3-monooxygenase/tryptophan 5-monooxygenase activation protein zeta)

Gene set: Human rhinovirus A1 2C
